Organism: Homo sapiens
Source: TargetScan Human 7.2
Method: predicted from conserved seed matches in 3' UTRs; 8mer sites are usually the strongest, then 7mer-m8 and 7mer-A1

Predicted targets whose best site is 7mer-a1 (28):
ACYP1, AP1AR, COQ10B, LNPEP, FCRLB, RNF144B, CBX3, PRIM2, SUFU, SYT12, NUP155, RAB15, C6orf89, SAR1A, CDCA7L, YY1, MAP2K6, FBXL20, NOVA2, CAMK1D, LAS1L, NFRKB, SAMD8, CSNK1G1, TOLLIP,
FOSL2, FAHD2A, WDR37

Predicted targets whose best site is 7mer-m8 (106):
- ABI2 (abl interactor 2)
- ACP6 (acid phosphatase 6, lysophosphatidic)
- AGO1 (argonaute RISC component 1)
- ALPK3 (alpha kinase 3)
- ANKRD52 (ankyrin repeat domain 52)
- ATG12 (autophagy related 12)
- ATG2A (autophagy related 2A)
- ATP5MF-PTCD1 (ATP5MF-PTCD1 readthrough)
- BMP8A (bone morphogenetic protein 8a)
- BMP8B (bone morphogenetic protein 8b)
- CADM4 (cell adhesion molecule 4)
- CD3G (CD3 gamma subunit of T-cell receptor complex)
- CRLF3 (cytokine receptor like factor 3)
- CSNK1G2 (casein kinase 1 gamma 2)
- CTDP1 (CTD phosphatase 1)
- CUEDC1 (CUE domain containing 1)
- DCAF12 (DDB1 and CUL4 associated factor 12)
- DCBLD2 (discoidin, CUB and LCCL domain containing 2)
- DDI2 (DDI proteasomal shuttling factor 2)
- DENND2B (DENN domain containing 2B)
- DKFZP779J2370
- DSCAM (DS cell adhesion molecule)
- DUSP8 (dual specificity phosphatase 8)
- DYNC1LI2 (dynein cytoplasmic 1 light intermediate chain 2)
- DYRK1A (dual specificity tyrosine phosphorylation regulated kinase 1A)
- FANCA (FA complementation group A)
- FKBP5 (FKBP prolyl isomerase 5)
- FOXG1 (forkhead box G1)
- FZD5 (frizzled class receptor 5)
- GFPT1 (glutamine--fructose-6-phosphate transaminase 1)
- GLIPR2 (GLI pathogenesis related 2)
- GNAT1 (G protein subunit alpha transducin 1)
- GRIK3 (glutamate ionotropic receptor kainate type subunit 3)
- GSTM4 (glutathione S-transferase mu 4)
- GSTM5 (glutathione S-transferase mu 5)
- H3-3B (H3.3 histone B)
- HAPSTR1 (HUWE1 associated protein modifying stress responses)
- HDDC2 (HD domain containing 2)
- HNRNPA1 (heterogeneous nuclear ribonucleoprotein A1)
- IGF1R (insulin like growth factor 1 receptor)
- IL1RAPL1 (interleukin 1 receptor accessory protein like 1)
- JADE2 (jade family PHD finger 2)
- KIF2A (kinesin family member 2A)
- KSR1 (kinase suppressor of ras 1)
- LDLRAD2 (low density lipoprotein receptor class A domain containing 2)
- LENG9 (leukocyte receptor cluster member 9)
- LINC02873 (long independently transcribed non-coding RNA 2873)
- MEF2D (myocyte enhancer factor 2D)
- MOCS1 (molybdenum cofactor synthesis 1)
- MRTFB (myocardin related transcription factor B)
- NFX1 (nuclear transcription factor, X-box binding 1)
- NPAS4 (neuronal PAS domain protein 4)
- NSFL1C (NSFL1 cofactor)
- NUFIP2 (nuclear FMR1 interacting protein 2)
- NXPE3 (neurexophilin and PC-esterase domain family member 3)
- PAPOLG (poly(A) polymerase gamma)
- PAX8 (paired box 8)
- PDE1B (phosphodiesterase 1B)
- PDIK1L (PDLIM1 interacting kinase 1 like)
- PEF1 (penta-EF-hand domain containing 1)
- PER2 (period circadian regulator 2)
- PEX2 (peroxisomal biogenesis factor 2)
- PTCD1 (pentatricopeptide repeat domain 1)
- PTCHD1 (patched domain containing 1)
- PTRH2 (peptidyl-tRNA hydrolase 2)
- QSER1 (glutamine and serine rich 1)
- RAB10 (RAB10, member RAS oncogene family)
- RAB11A (RAB11A, member RAS oncogene family)
- RASGRF1 (Ras protein specific guanine nucleotide releasing factor 1)
- RCC2 (regulator of chromosome condensation 2)
- RIMS4 (regulating synaptic membrane exocytosis 4)
- RIT1 (Ras like without CAAX 1)
- RTN2 (reticulon 2)
- SACK1F (scaffolding CK1 anchoring protein F)
- SAMD1 (sterile alpha motif domain containing 1)
- SARM1 (sterile alpha and TIR motif containing 1)
- SCN5A (sodium voltage-gated channel alpha subunit 5)
- SERINC1 (serine incorporator 1)
- SHANK3 (SH3 and multiple ankyrin repeat domains 3)
- SIX5 (SIX homeobox 5)
- SKP2 (S-phase kinase associated protein 2)
- SLC2A14 (solute carrier family 2 member 14)
- SLC2A3 (solute carrier family 2 member 3)
- SLC30A8 (solute carrier family 30 member 8)
- SLC38A1 (solute carrier family 38 member 1)
- SLC49A3 (solute carrier family 49 member 3)
- SOX6 (SRY-box transcription factor 6)
- SRSF10 (serine and arginine rich splicing factor 10)
- TAF1 (TATA-box binding protein associated factor 1)
- TBX6 (T-box transcription factor 6)
- TCF23 (transcription factor 23)
- TFCP2L1 (transcription factor CP2 like 1)
- TLK2 (tousled like kinase 2)
- TLR8 (toll like receptor 8)
- TRABD2B (TraB domain containing 2B)
- UBE2W (ubiquitin conjugating enzyme E2 W)
- UCK1 (uridine-cytidine kinase 1)
- UCK2 (uridine-cytidine kinase 2)
- UMPS (uridine monophosphate synthetase)
- VAT1 (vesicle amine transport 1)
- VAT1L (vesicle amine transport 1 like)
- WBP2 (WW domain binding protein 2)
- WWC2 (WW and C2 domain containing 2)
- XPO5 (exportin 5)
- ZNF335 (zinc finger protein 335)
- ZNF507 (zinc finger protein 507)

Predicted targets whose best site is 8mer (89):
AAK1, ACOD1, ADD2, ALS2, AP4B1, ARL10, BCL2L2, BMP2, C15orf61, C1orf21, C1orf210, CALN1, CAMKK2, CBL, CBX5, CD226, CDC20B, CDC42BPA, CHIT1, CREBRF, CSRNP3, DACT1, DCX, EIF4G3, FRMPD4,
GOLT1A, GRB2, GRSF1, HSPA12A, IGF1, IL6ST, IMPG1, IPO9, IQSEC2, KCND1, KDSR, KIF26B, KPNA6, MAPK1, MAPK1IP1L, MARCHF6, MED12L, MED19, METTL4, MNAT1, MROH8, NEUROD1, NFKBIA, NHSL3, OTUB2,
PAG1, PDIA4, PDPK1, PHF7, PINX1, PITPNA, PIWIL2, PLAGL2, PSD3, PTPRT, RBMS1, RBMS3, REST, RSPH4A, SBDS, SCAMP2, SDAD1, SFT2D3, SGCZ, SOBP, TENT4B, TMCO1, TMED7-TICAM2, TMEM245, TOB2,
TOGARAM1, TRAF3, TSPAN17, UBQLN4, VANGL1, VIRMA, WDR97, ZBTB20, ZDHHC9, ZFP36L2, ZFPM2, ZKSCAN1, ZNF514, ZNF652

microRNA family: miR-378-3p
